microRNA set: sensory perception
Species: Homo sapiens
Database: miEAA, miRPathDB GO Biological process mature

microRNAs (1):
- hsa-miR-335-5p
